Relations of Homo sapiens RAD51AP1 in curated interaction databases, through Pathway Commons

RAD51AP1 interacts with AP1G1 (HPRD) [PMID 14665628]; AP1G2 (HPRD) [PMID 14665628]; APP (BioGRID) [PMID 21244100, 21832049]; ATRX (BioGRID) [PMID 32876692]; CBX3 (BioGRID) [PMID 34079125]; DMC1 (IntAct/DIP/BioGRID) [PMID 21307306, 21903585]; EMILIN1 (BioGRID) [PMID 33961781]; ENG (IntAct) [PMID 31540324]; GGA1 (HPRD) [PMID 14665628]; GGA2 (HPRD) [PMID 14665628]; H2BC10 (IntAct/BioGRID) [PMID 25281560, 34079125]; H2BC4 (IntAct/BioGRID) [PMID 25281560, 34079125]; H2BC6 (IntAct/BioGRID) [PMID 25281560, 34079125]; H2BC7 (IntAct/BioGRID) [PMID 25281560, 34079125]; H2BC8 (IntAct/BioGRID) [PMID 25281560, 34079125]; H3-3A (BioGRID) [PMID 36089195]; H3-3B (BioGRID) [PMID 36089195]; IGHG3 (IntAct) [PMID 28514442]; IGHG4 (IntAct) [PMID 28514442]; JUP (IntAct/BioGRID) [PMID 26186194, 28514442]; LRRK2 (IntAct/BioGRID) [PMID 29513927]; MANF (IntAct/BioGRID) [PMID 30021884]; MAP3K1 (BioGRID) [PMID 25260751]; MAX (BIND) [PMID 12808131]; MID1IP1 (BioGRID) [PMID 33961781].
RAD51AP1 interacts with MYC (BIND) [PMID 12808131]; N4BP2L2 (HPRD) [PMID 14665628]; NEDD4 (BioGRID) [PMID 19953087]; NUCKS1 (BioGRID) [PMID 32876692]; PALB2 (IntAct/DIP/BioGRID) [PMID 20871616]; PARP1 (BioGRID) [PMID 34079125]; PPP2R5B (BioGRID) [PMID 26186194]; PPP2R5C (BioGRID) [PMID 26186194, 28514442]; PPP2R5D (BioGRID) [PMID 26186194, 28514442]; RAD51 (IntAct/DIP/BioGRID/HPRD) [PMID 9396801, 16920159, 16990250, 17996711, 20871616, 21307306 and 3 more]; SIAH1 (IntAct/BioGRID) [PMID 25416956, 32296183]; SMARCA2 (BioGRID) [PMID 31753913]; TAF1 (BIND) [PMID 12808131]; UBA1 (IntAct) [PMID 25260751]; UBE2N (IntAct) [PMID 25260751]; UBE2V1 (IntAct) [PMID 25260751]; USP1 (IntAct/BioGRID) [PMID 26186194, 27463890, 28514442, 33961781]; USP12 (IntAct/BioGRID) [PMID 19615732, 33961781]; USP46 (IntAct/BioGRID) [PMID 19615732, 26186194, 28514442, 33961781]; VPS26B (BioGRID) [PMID 33961781]; WDR20 (BioGRID) [PMID 33961781]; WDR48 (IntAct/BioGRID) [PMID 19615732, 26186194, 27239033, 27463890, 28514442, 29563287 and 1 more]; ZNF330 (BioGRID) [PMID 34079125]; ZRANB1 (BioGRID) [PMID 35944360].